Organism: Mus musculus
Source: Gene Ontology annotations
Aspect: biological process
Evidence codes: IMP mutant phenotype

Genes annotated directly (1):
- Pax2 (paired box 2): involved in, IMP PMID:8951055

GO term: optic chiasma development
The developmental process pertaining to the progression of the optic chiasm from its initial formation to the mature structure. The process begins when the pathfinding of the axons of the developing optic nerve cause some axons to cross at the midline of the brain and ends when the axons are mature.
Identifier: GO:0061360
Synonyms: optic chiasm development
Parent terms: is a animal gross anatomical part developmental process; part of optic nerve development
